Factor: NKX2-1 (NK2 homeobox 1) (part 3 of 6)
Species: Homo sapiens
Database: GTRD 20.06
Method: at least one ChIP-seq meta-cluster of the factor in the promoter, -1000 to +100 bp from the transcription start site

Bound genes, continued:
ENSG00000249540, ENSG00000249572, ENSG00000249590, ENSG00000249623, ENSG00000249650, ENSG00000249661, ENSG00000249673, ENSG00000249738, ENSG00000249740, ENSG00000249743, ENSG00000249776, ENSG00000249820, ENSG00000249846, ENSG00000249898, ENSG00000250061, ENSG00000250159, ENSG00000250200, ENSG00000250214, ENSG00000250222, ENSG00000250247, ENSG00000250264, ENSG00000250282, ENSG00000250299, ENSG00000250309, ENSG00000250330,
ENSG00000250343, ENSG00000250362, ENSG00000250500, ENSG00000250519, ENSG00000250522, ENSG00000250562, ENSG00000250629, ENSG00000250634, ENSG00000250762, ENSG00000250770, ENSG00000250938, ENSG00000251003, ENSG00000251079, ENSG00000251131, ENSG00000251151, ENSG00000251161, ENSG00000251171, ENSG00000251204, ENSG00000251209, ENSG00000251279, ENSG00000251291, ENSG00000251298, ENSG00000251301, ENSG00000251435, ENSG00000251437,
ENSG00000251445, ENSG00000251485, ENSG00000251489, ENSG00000251535, ENSG00000251537, ENSG00000251569, ENSG00000251571, ENSG00000251583, ENSG00000251614, ENSG00000251635, ENSG00000251744, ENSG00000251802, ENSG00000251844, ENSG00000251999, ENSG00000252211, ENSG00000252409, ENSG00000252410, ENSG00000252839, ENSG00000253120, ENSG00000253125, ENSG00000253172, ENSG00000253173, ENSG00000253181, ENSG00000253186, ENSG00000253227,
ENSG00000253257, ENSG00000253266, ENSG00000253312, ENSG00000253320, ENSG00000253330, ENSG00000253380, ENSG00000253395, ENSG00000253428, ENSG00000253445, ENSG00000253477, ENSG00000253535, ENSG00000253549, ENSG00000253552, ENSG00000253582, ENSG00000253603, ENSG00000253618, ENSG00000253623, ENSG00000253669, ENSG00000253683, ENSG00000253695, ENSG00000253720, ENSG00000253784, ENSG00000253817, ENSG00000253912, ENSG00000253917,
ENSG00000253924, ENSG00000254010, ENSG00000254014, ENSG00000254111, ENSG00000254119, ENSG00000254192, ENSG00000254197, ENSG00000254233, ENSG00000254275, ENSG00000254286, ENSG00000254328, ENSG00000254483, ENSG00000254552, ENSG00000254553, ENSG00000254554, ENSG00000254607, ENSG00000254635, ENSG00000254638, ENSG00000254678, ENSG00000254692, ENSG00000254699, ENSG00000254732, ENSG00000254762, ENSG00000254780, ENSG00000254791,
ENSG00000254842, ENSG00000254854, ENSG00000254887, ENSG00000254906, ENSG00000254929, ENSG00000254966, ENSG00000254992, ENSG00000255045, ENSG00000255057, ENSG00000255073, ENSG00000255093, ENSG00000255104, ENSG00000255121, ENSG00000255139, ENSG00000255144, ENSG00000255159, ENSG00000255198, ENSG00000255234, ENSG00000255236, ENSG00000255254, ENSG00000255267, ENSG00000255270, ENSG00000255292, ENSG00000255327, ENSG00000255330,
ENSG00000255339, ENSG00000255400, ENSG00000255401, ENSG00000255422, ENSG00000255427, ENSG00000255432, ENSG00000255439, ENSG00000255443, ENSG00000255471, ENSG00000255507, ENSG00000255508, ENSG00000255513, ENSG00000255517, ENSG00000255552, ENSG00000255606, ENSG00000255641, ENSG00000255663, ENSG00000255669, ENSG00000255672, ENSG00000255790, ENSG00000255819, ENSG00000255835, ENSG00000255921, ENSG00000255958, ENSG00000255968,
ENSG00000255983, ENSG00000256028, ENSG00000256030, ENSG00000256083, ENSG00000256098, ENSG00000256100, ENSG00000256128, ENSG00000256151, ENSG00000256155, ENSG00000256164, ENSG00000256196, ENSG00000256206, ENSG00000256221, ENSG00000256377, ENSG00000256407, ENSG00000256514, ENSG00000256540, ENSG00000256566, ENSG00000256591, ENSG00000256627, ENSG00000256632, ENSG00000256640, ENSG00000256646, ENSG00000256725, ENSG00000256742,
ENSG00000256763, ENSG00000256825, ENSG00000256826, ENSG00000256861, ENSG00000256943, ENSG00000256950, ENSG00000256966, ENSG00000256972, ENSG00000257052, ENSG00000257065, ENSG00000257097, ENSG00000257114, ENSG00000257135, ENSG00000257155, ENSG00000257157, ENSG00000257221, ENSG00000257225, ENSG00000257252, ENSG00000257302, ENSG00000257303, ENSG00000257355, ENSG00000257379, ENSG00000257384, ENSG00000257433, ENSG00000257488,
ENSG00000257489, ENSG00000257512, ENSG00000257520, ENSG00000257531, ENSG00000257649, ENSG00000257681, ENSG00000257720, ENSG00000257800, ENSG00000257808, ENSG00000257818, ENSG00000257839, ENSG00000257878, ENSG00000257921, ENSG00000257924, ENSG00000257953, ENSG00000258017, ENSG00000258048, ENSG00000258077, ENSG00000258082, ENSG00000258086, ENSG00000258101, ENSG00000258104, ENSG00000258107, ENSG00000258179, ENSG00000258186,
ENSG00000258224, ENSG00000258230, ENSG00000258244, ENSG00000258253, ENSG00000258290, ENSG00000258311, ENSG00000258325, ENSG00000258380, ENSG00000258384, ENSG00000258404, ENSG00000258457, ENSG00000258465, ENSG00000258466, ENSG00000258469, ENSG00000258493, ENSG00000258503, ENSG00000258511, ENSG00000258529, ENSG00000258539, ENSG00000258568, ENSG00000258570, ENSG00000258591, ENSG00000258611, ENSG00000258623, ENSG00000258633,
ENSG00000258636, ENSG00000258653, ENSG00000258655, ENSG00000258658, ENSG00000258665, ENSG00000258674, ENSG00000258675, ENSG00000258677, ENSG00000258689, ENSG00000258690, ENSG00000258691, ENSG00000258704, ENSG00000258728, ENSG00000258748, ENSG00000258752, ENSG00000258754, ENSG00000258774, ENSG00000258777, ENSG00000258790, ENSG00000258793, ENSG00000258851, ENSG00000258881, ENSG00000258887, ENSG00000258924, ENSG00000258952,
ENSG00000258957, ENSG00000258982, ENSG00000258989, ENSG00000258999, ENSG00000259003, ENSG00000259053, ENSG00000259054, ENSG00000259059, ENSG00000259060, ENSG00000259066, ENSG00000259068, ENSG00000259080, ENSG00000259088, ENSG00000259115, ENSG00000259132, ENSG00000259155, ENSG00000259164, ENSG00000259171, ENSG00000259242, ENSG00000259250, ENSG00000259251, ENSG00000259288, ENSG00000259301, ENSG00000259304, ENSG00000259316,
ENSG00000259342, ENSG00000259349, ENSG00000259354, ENSG00000259372, ENSG00000259375, ENSG00000259380, ENSG00000259404, ENSG00000259441, ENSG00000259457, ENSG00000259459, ENSG00000259467, ENSG00000259474, ENSG00000259498, ENSG00000259522, ENSG00000259562, ENSG00000259570, ENSG00000259579, ENSG00000259593, ENSG00000259595, ENSG00000259609, ENSG00000259630, ENSG00000259641, ENSG00000259669, ENSG00000259675, ENSG00000259687,
ENSG00000259709, ENSG00000259712, ENSG00000259750, ENSG00000259788, ENSG00000259815, ENSG00000259826, ENSG00000259827, ENSG00000259943, ENSG00000259984, ENSG00000260018, ENSG00000260031, ENSG00000260057, ENSG00000260101, ENSG00000260156, ENSG00000260170, ENSG00000260173, ENSG00000260209, ENSG00000260213, ENSG00000260219, ENSG00000260233, ENSG00000260249, ENSG00000260274, ENSG00000260281, ENSG00000260282, ENSG00000260285,
ENSG00000260328, ENSG00000260341, ENSG00000260342, ENSG00000260352, ENSG00000260404, ENSG00000260430, ENSG00000260443, ENSG00000260450, ENSG00000260475, ENSG00000260493, ENSG00000260498, ENSG00000260519, ENSG00000260526, ENSG00000260537, ENSG00000260565, ENSG00000260608, ENSG00000260622, ENSG00000260650, ENSG00000260657, ENSG00000260669, ENSG00000260678, ENSG00000260687, ENSG00000260706, ENSG00000260714, ENSG00000260729,
ENSG00000260735, ENSG00000260742, ENSG00000260774, ENSG00000260778, ENSG00000260806, ENSG00000260828, ENSG00000260860, ENSG00000260870, ENSG00000260874, ENSG00000260899, ENSG00000260914, ENSG00000260927, ENSG00000260992, ENSG00000261002, ENSG00000261029, ENSG00000261067, ENSG00000261071, ENSG00000261147, ENSG00000261190, ENSG00000261202, ENSG00000261242, ENSG00000261268, ENSG00000261303, ENSG00000261313, ENSG00000261348,
ENSG00000261395, ENSG00000261410, ENSG00000261416, ENSG00000261423, ENSG00000261427, ENSG00000261431, ENSG00000261439, ENSG00000261459, ENSG00000261471, ENSG00000261487, ENSG00000261496, ENSG00000261553, ENSG00000261604, ENSG00000261717, ENSG00000261759, ENSG00000261774, ENSG00000261832, ENSG00000261884, ENSG00000262001, ENSG00000262067, ENSG00000262099, ENSG00000262302, ENSG00000262304, ENSG00000262408, ENSG00000262481,
ENSG00000262560, ENSG00000262587, ENSG00000262633, ENSG00000262660, ENSG00000262708, ENSG00000262728, ENSG00000262818, ENSG00000262879, ENSG00000263020, ENSG00000263063, ENSG00000263082, ENSG00000263237, ENSG00000263293, ENSG00000263307, ENSG00000263370, ENSG00000263585, ENSG00000263627, ENSG00000263682, ENSG00000263748, ENSG00000263809, ENSG00000263884, ENSG00000263917, ENSG00000263934, ENSG00000264057, ENSG00000264148,
ENSG00000264187, ENSG00000264300, ENSG00000264435, ENSG00000264458, ENSG00000264488, ENSG00000264538, ENSG00000264659, ENSG00000264772, ENSG00000264914, ENSG00000264920, ENSG00000265179, ENSG00000265257, ENSG00000265342, ENSG00000265460, ENSG00000265799, ENSG00000265818, ENSG00000265888, ENSG00000265982, ENSG00000266155, ENSG00000266304, ENSG00000266312, ENSG00000266373, ENSG00000266501, ENSG00000266527, ENSG00000266575,
ENSG00000266844, ENSG00000266904, ENSG00000266910, ENSG00000266929, ENSG00000266950, ENSG00000266955, ENSG00000266960, ENSG00000266969, ENSG00000267001, ENSG00000267002, ENSG00000267022, ENSG00000267047, ENSG00000267048, ENSG00000267059, ENSG00000267082, ENSG00000267110, ENSG00000267120, ENSG00000267140, ENSG00000267144, ENSG00000267173, ENSG00000267179, ENSG00000267188, ENSG00000267191, ENSG00000267220, ENSG00000267228,
ENSG00000267261, ENSG00000267268, ENSG00000267278, ENSG00000267280, ENSG00000267282, ENSG00000267299, ENSG00000267312, ENSG00000267314, ENSG00000267325, ENSG00000267332, ENSG00000267334, ENSG00000267340, ENSG00000267346, ENSG00000267360, ENSG00000267383, ENSG00000267395, ENSG00000267402, ENSG00000267422, ENSG00000267426, ENSG00000267446, ENSG00000267452, ENSG00000267475, ENSG00000267490, ENSG00000267526, ENSG00000267532,
ENSG00000267552, ENSG00000267558, ENSG00000267582, ENSG00000267583, ENSG00000267591, ENSG00000267598, ENSG00000267634, ENSG00000267640, ENSG00000267642, ENSG00000267656, ENSG00000267692, ENSG00000267737, ENSG00000267740, ENSG00000267750, ENSG00000267751, ENSG00000267764, ENSG00000267852, ENSG00000267858, ENSG00000267881, ENSG00000267952, ENSG00000267986, ENSG00000268061, ENSG00000268107, ENSG00000268133, ENSG00000268153,
ENSG00000268163, ENSG00000268173, ENSG00000268186, ENSG00000268266, ENSG00000268279, ENSG00000268400, ENSG00000268401, ENSG00000268581, ENSG00000268620, ENSG00000268643, ENSG00000268744, ENSG00000268750, ENSG00000268790, ENSG00000268858, ENSG00000268870, ENSG00000268889, ENSG00000269014, ENSG00000269026, ENSG00000269038, ENSG00000269054, ENSG00000269107, ENSG00000269118, ENSG00000269145, ENSG00000269307, ENSG00000269352,
ENSG00000269388, ENSG00000269473, ENSG00000269476, ENSG00000269514, ENSG00000269533, ENSG00000269590, ENSG00000269755, ENSG00000269859, ENSG00000269921, ENSG00000269945, ENSG00000270024, ENSG00000270090, ENSG00000270149, ENSG00000270177, ENSG00000270257, ENSG00000270316, ENSG00000270330, ENSG00000270332, ENSG00000270344, ENSG00000270541, ENSG00000270673, ENSG00000270761, ENSG00000270775, ENSG00000270876, ENSG00000270896,
ENSG00000270969, ENSG00000270980, ENSG00000270997, ENSG00000271040, ENSG00000271099, ENSG00000271129, ENSG00000271200, ENSG00000271216, ENSG00000271222, ENSG00000271275, ENSG00000271361, ENSG00000271395, ENSG00000271536, ENSG00000271538, ENSG00000271616, ENSG00000271625, ENSG00000271631, ENSG00000271654, ENSG00000271656, ENSG00000271680, ENSG00000271741, ENSG00000271779, ENSG00000271784, ENSG00000271849, ENSG00000271853,
ENSG00000271855, ENSG00000271888, ENSG00000271918, ENSG00000271938, ENSG00000271980, ENSG00000271991, ENSG00000272053, ENSG00000272081, ENSG00000272086, ENSG00000272145, ENSG00000272146, ENSG00000272162, ENSG00000272172, ENSG00000272192, ENSG00000272195, ENSG00000272205, ENSG00000272250, ENSG00000272273, ENSG00000272282, ENSG00000272346, ENSG00000272459, ENSG00000272476, ENSG00000272502, ENSG00000272523, ENSG00000272524,
ENSG00000272556, ENSG00000272617, ENSG00000272645, ENSG00000272647, ENSG00000272662, ENSG00000272663, ENSG00000272677, ENSG00000272679, ENSG00000272693, ENSG00000272721, ENSG00000272734, ENSG00000272741, ENSG00000272752, ENSG00000272772, ENSG00000272869, ENSG00000272888, ENSG00000272894, ENSG00000272896, ENSG00000272911, ENSG00000272916, ENSG00000272921, ENSG00000272931, ENSG00000272980, ENSG00000272981, ENSG00000272989,
ENSG00000272994, ENSG00000273004, ENSG00000273015, ENSG00000273025, ENSG00000273049, ENSG00000273062, ENSG00000273066, ENSG00000273084, ENSG00000273106, ENSG00000273129, ENSG00000273137, ENSG00000273155, ENSG00000273184, ENSG00000273189, ENSG00000273217, ENSG00000273249, ENSG00000273269, ENSG00000273270, ENSG00000273272, ENSG00000273297, ENSG00000273299, ENSG00000273331, ENSG00000273340, ENSG00000273345, ENSG00000273432,
ENSG00000273472, ENSG00000273485, ENSG00000273537, ENSG00000273571, ENSG00000273596, ENSG00000273654, ENSG00000273734, ENSG00000273782, ENSG00000273784, ENSG00000273812, ENSG00000273870, ENSG00000273948, ENSG00000274064, ENSG00000274086, ENSG00000274259, ENSG00000274265, ENSG00000274293, ENSG00000274322, ENSG00000274430, ENSG00000274562, ENSG00000274579, ENSG00000274605, ENSG00000274760, ENSG00000274798, ENSG00000274836,
ENSG00000274845, ENSG00000275038, ENSG00000275103, ENSG00000275106, ENSG00000275134, ENSG00000275198, ENSG00000275201, ENSG00000275294, ENSG00000275372, ENSG00000275386, ENSG00000275406, ENSG00000275559, ENSG00000275613, ENSG00000275634, ENSG00000275646, ENSG00000275674, ENSG00000275688, ENSG00000275693, ENSG00000276058, ENSG00000276089, ENSG00000276116, ENSG00000276185, ENSG00000276302, ENSG00000276397, ENSG00000276398,
ENSG00000276418, ENSG00000276528, ENSG00000276576, ENSG00000276690, ENSG00000276718, ENSG00000276784, ENSG00000276805, ENSG00000276868, ENSG00000276892, ENSG00000276897, ENSG00000276940, ENSG00000276991, ENSG00000277035, ENSG00000277108, ENSG00000277112, ENSG00000277142, ENSG00000277269, ENSG00000277427, ENSG00000277444, ENSG00000277460, ENSG00000277524, ENSG00000277583, ENSG00000277602, ENSG00000277782, ENSG00000277828,
ENSG00000277830, ENSG00000277922, ENSG00000277981, ENSG00000278009, ENSG00000278013, ENSG00000278055, ENSG00000278083, ENSG00000278144, ENSG00000278217, ENSG00000278324, ENSG00000278388, ENSG00000278400, ENSG00000278482, ENSG00000278587, ENSG00000278802, ENSG00000278863, ENSG00000278866, ENSG00000278886, ENSG00000278893, ENSG00000278912, ENSG00000278914, ENSG00000278924, ENSG00000278945, ENSG00000278952, ENSG00000278953,
ENSG00000278966, ENSG00000278972, ENSG00000278973, ENSG00000278987, ENSG00000278993, ENSG00000278999, ENSG00000279019, ENSG00000279029, ENSG00000279035, ENSG00000279071, ENSG00000279086, ENSG00000279114, ENSG00000279126, ENSG00000279140, ENSG00000279144, ENSG00000279152, ENSG00000279160, ENSG00000279164, ENSG00000279166, ENSG00000279171, ENSG00000279183, ENSG00000279201, ENSG00000279218, ENSG00000279221, ENSG00000279227,
ENSG00000279257, ENSG00000279259, ENSG00000279306, ENSG00000279320, ENSG00000279322, ENSG00000279340, ENSG00000279343, ENSG00000279361, ENSG00000279362, ENSG00000279378, ENSG00000279406, ENSG00000279407, ENSG00000279420, ENSG00000279422, ENSG00000279430, ENSG00000279431, ENSG00000279450, ENSG00000279469, ENSG00000279489, ENSG00000279504, ENSG00000279523, ENSG00000279524, ENSG00000279526, ENSG00000279536, ENSG00000279539,
ENSG00000279576, ENSG00000279584, ENSG00000279591, ENSG00000279601, ENSG00000279602, ENSG00000279613, ENSG00000279658, ENSG00000279671, ENSG00000279673, ENSG00000279678, ENSG00000279689, ENSG00000279691, ENSG00000279692, ENSG00000279699, ENSG00000279708, ENSG00000279719, ENSG00000279742, ENSG00000279744, ENSG00000279747, ENSG00000279753, ENSG00000279777, ENSG00000279798, ENSG00000279799, ENSG00000279806, ENSG00000279815,
ENSG00000279829, ENSG00000279840, ENSG00000279845, ENSG00000279859, ENSG00000279865, ENSG00000279879, ENSG00000279885, ENSG00000279886, ENSG00000279901, ENSG00000279925, ENSG00000279930, ENSG00000279931, ENSG00000279988, ENSG00000279992, ENSG00000279993, ENSG00000279996, ENSG00000280003, ENSG00000280020, ENSG00000280032, ENSG00000280035, ENSG00000280042, ENSG00000280048, ENSG00000280050, ENSG00000280073, ENSG00000280129,
ENSG00000280138, ENSG00000280139, ENSG00000280155, ENSG00000280160, ENSG00000280161, ENSG00000280177, ENSG00000280187, ENSG00000280194, ENSG00000280217, ENSG00000280221, ENSG00000280232, ENSG00000280233, ENSG00000280247, ENSG00000280252, ENSG00000280265, ENSG00000280269, ENSG00000280277, ENSG00000280299, ENSG00000280303, ENSG00000280308, ENSG00000280311, ENSG00000280326, ENSG00000280331, ENSG00000280338, ENSG00000280351,
ENSG00000280362, ENSG00000280365, ENSG00000280400, ENSG00000280447, ENSG00000280453, ENSG00000280530, ENSG00000280537, ENSG00000280571, ENSG00000280575, ENSG00000280607, ENSG00000280671, ENSG00000280734, ENSG00000280744, ENSG00000280778, ENSG00000280828, ENSG00000280890, ENSG00000280893, ENSG00000280959, ENSG00000280987, ENSG00000281010, ENSG00000281039, ENSG00000281126, ENSG00000281162, ENSG00000281311, ENSG00000281501,
ENSG00000281641, ENSG00000281676, ENSG00000281721, ENSG00000281808, ENSG00000281873, ENSG00000281881, ENSG00000281969, ENSG00000282381, ENSG00000282682, ENSG00000282836, ENSG00000282870, ENSG00000282897, ENSG00000282995, ENSG00000282996, ENSG00000283000, ENSG00000283010, ENSG00000283023, ENSG00000283052, ENSG00000283064, ENSG00000283108, ENSG00000283141, ENSG00000283147, ENSG00000283156, ENSG00000283201, ENSG00000283208,
ENSG00000283220, ENSG00000283228, ENSG00000283234, ENSG00000283245, ENSG00000283263, ENSG00000283299, ENSG00000283321, ENSG00000283352, ENSG00000283366, ENSG00000283390, ENSG00000283422, ENSG00000283451, ENSG00000283460, ENSG00000283467, ENSG00000283485, ENSG00000283511, ENSG00000283515, ENSG00000283549, ENSG00000283563, ENSG00000283580, ENSG00000283619, ENSG00000283623, ENSG00000283635, ENTPD1-AS1, ENTPD3,
ENTPD3-AS1, ENTPD5, ENTPD6, ENTPD7, ENTREP1, ENTREP3, ENY2, EOGT, EOLA1, EOLA1-DT, EOLA2, EOLA2-DT, EP300, EP400P1, EPAS1, EPB41, EPB41L1, EPB41L2, EPB41L4A, EPB41L4B, EPB41L5, EPB42, EPC1, EPC1-AS1, EPC2,
EPCAM, EPCIP-AS1, EPDR1, EPG5, EPHA1-AS1, EPHA2, EPHA3, EPHA4, EPHA6, EPHA7, EPHB1, EPHB3, EPHB4, EPHX1, EPHX3, EPIC1, EPM2A, EPM2A-DT, EPM2AIP1, EPN1, EPN2-AS1, EPN3, EPOR, EPRS1, EPS15,
EPS15-AS1, EPS15L1, EPS8, EPS8L1, EPS8L2, ERAL1, ERAP1, ERBB2, ERBB3, ERBB4, ERBIN, ERC2, ERCC1, ERCC2, ERCC4, ERCC5, ERCC8, EREG, ERF, ERG28, ERGIC1, ERGIC2, ERH, ERI1, ERI2,
ERI3, ERICH1, ERICH6-AS1, ERLEC1, ERLIN1, ERLIN2, ERLN, ERMAP, ERMARD, ERMN, ERMP1, ERN1, ERO1A, ERO1B, ERP27, ERP29, ERP44, ERV3-1, ERVK3-1, ESAM, ESAM-AS1, ESCO1, ESCO2, ESD, ESF1,
ESM1, ESPNL, ESR1, ESR2, ESRP1, ESRP2, ESRRA, ESRRB, ESRRG, ESS2, ESYT1, ESYT2, ESYT3, ETAA1, ETF1, ETFA, ETFB, ETFBKMT, ETFDH, ETFRF1, ETHE1, ETNK2, ETS1, ETS2, ETV1,
ETV2, ETV3, ETV4, ETV5, ETV6, EVA1A, EVA1A-AS, EVA1C, EVA1CP1, EVI2A, EVI2B, EVI5, EVI5L, EVL, EVPL, EVPLL, EVX1, EWSAT1, EWSR1, EXD1, EXD2, EXD3, EXO1, EXO5, EXOC1,
EXOC2, EXOC3, EXOC3L1, EXOC3L4, EXOC4, EXOC5, EXOC6B, EXOC7, EXOC8, EXOG, EXOSC1, EXOSC2, EXOSC3, EXOSC4, EXOSC5, EXOSC6, EXOSC8, EXOSC9, EXPH5, EXT1, EXTL2, EXTL3, EYA1, EYA2, EYA2-AS1,
EYA3, EYS, EZH1, EZR, EZR-AS1, F11R, F13A1, F2, F2RL1, F2RL2, F5, F7, F8, FAAH2, FAAP100, FAAP20, FAAP24, FABP5P3, FABP5P5, FABP6, FADD, FADS1, FADS3, FAF1, FAF2,
FAH, FAHD1, FAHD2A, FAIM, FAIM2, FALEC, FAM107B, FAM110A, FAM111A, FAM111A-DT, FAM111B, FAM114A2, FAM117A, FAM117B, FAM120AOS, FAM120B, FAM120C, FAM124B, FAM131A, FAM131B-AS2, FAM133A, FAM133B, FAM135A, FAM135B, FAM13A,
FAM13C, FAM149A, FAM149B1, FAM151B, FAM151B-DT, FAM156A, FAM161A, FAM161B, FAM162A, FAM167A, FAM167A-AS1, FAM168A, FAM169BP, FAM174A, FAM174A-DT, FAM174B, FAM174C, FAM177B, FAM178B, FAM184A, FAM185A, FAM193A, FAM193B, FAM199X, FAM204A,
FAM204CP, FAM20A, FAM216A, FAM217B, FAM218A, FAM219A, FAM219B, FAM220A, FAM222A, FAM222A-AS1, FAM222B, FAM227A, FAM227B, FAM228A, FAM228B, FAM229B, FAM240B, FAM240C, FAM241A, FAM24B, FAM32A, FAM3A, FAM3C, FAM3D, FAM43A,
FAM47E, FAM47E-STBD1, FAM50B, FAM53B-AS1, FAM76A, FAM76B, FAM81A, FAM81B, FAM86B3P, FAM86C2P, FAM86DP, FAM86EP, FAM86FP, FAM86GP, FAM86HP, FAM86JP, FAM87A, FAM87B, FAM88B, FAM89A, FAM89B, FAM8A1, FAM91A1, FAN1, FANCA,
FANCB, FANCD2OS, FANCG, FANCI, FANCL, FANCM, FANK1, FANK1-AS1, FAP, FAR1, FARP1, FARP2, FARS2, FARS2-AS1, FARS2-AS2, FARSA, FARSB, FAS, FASTK, FASTKD1, FASTKD2, FASTKD4, FASTKD5, FAT3, FAU,
FAUP4, FAXC, FAXDC2, FBF1, FBH1, FBLIM1, FBLN1, FBN1, FBN3, FBP1, FBRS, FBRSL1, FBXL12, FBXL13, FBXL14, FBXL16, FBXL17, FBXL18, FBXL19, FBXL19-AS1, FBXL2, FBXL20, FBXL22, FBXL5, FBXL6,
FBXL8, FBXL9P, FBXO11, FBXO15, FBXO16, FBXO22, FBXO24, FBXO28, FBXO3, FBXO30, FBXO31, FBXO32, FBXO33, FBXO34, FBXO34-AS1, FBXO36, FBXO38, FBXO4, FBXO42, FBXO43, FBXO44, FBXO45, FBXO46, FBXO47, FBXO48,
FBXO5, FBXO7, FBXO8, FBXO9, FBXW11, FBXW7, FBXW8, FCF1, FCGR2A, FCGRT, FCHO1, FCHO2, FCHSD1, FCHSD2, FCMR, FCRL1, FCRL2, FCRL4, FCRL6, FCRLB, FCSK, FDFT1, FDPS, FDX2, FDXACB1,
FDXR, FEM1A, FEM1B, FENDRR, FER, FER1L4, FER1L6-AS1, FERMT1, FERMT2, FERRY3, FEZ2, FEZF1, FEZF1-AS1, FFAR4, FGD2, FGD3, FGD4, FGD5-AS1, FGD6, FGF1, FGF12, FGF14, FGF18, FGF7, FGF9,
FGFBP2, FGFBP3, FGFBP3-AS1, FGFR1OP2, FGFRL1, FGGY, FGL1, FH, FHAD1, FHDC1, FHIP1A, FHIP1A-DT, FHIP1B, FHL1P1, FHL2, FHL3, FHOD1, FHOD3, FIBCD1, FICD, FIG4, FIGN, FIGNL1, FIGNL2, FILIP1L,
FIRRM, FIS1, FITM2, FIZ1, FJX1, FKBP10, FKBP14, FKBP15, FKBP1A, FKBP2, FKBP3, FKBP4, FKBP5, FKBP7, FKBP8, FKBP9, FKTN, FKTN-AS1, FLAD1, FLCN, FLG-AS1, FLI1, FLII, FLJ46284, FLNA,
FLNC, FLNC-AS1, FLOT1, FLRT2, FLRT3, FLT3LG, FLVCR1, FLVCR1-DT, FLVCR2, FLYWCH2, FMC1, FMC1-LUC7L2, FMN1, FMN2, FMNL2, FMNL3, FMO4, FMO5, FMO6P, FMO9P, FMR1, FMR1-AS1, FN1, FN3KRP, FNBP1,
FNBP1L, FNBP4, FNDC11, FNDC3A, FNDC3B, FNIP1, FNIP2, FNTA, FNTB, FO704657.1, FOCAD, FOCAD-AS1, FOLH1, FOLR1, FOS, FOSB, FOSL1, FOSL2, FOXA1, FOXA2, FOXA3, FOXB1, FOXC1, FOXD1, FOXD3,
FOXD3-AS1, FOXG1, FOXJ1, FOXJ3, FOXK1, FOXK2, FOXL2NB, FOXN2, FOXN3, FOXN3-AS1, FOXO4, FOXP1, FOXP2, FOXP4, FOXP4-AS1, FOXR1, FOXRED1, FOXRED2, FP565171.1, FPGS, FPGT, FPGT-TNNI3K, FPR1, FPR2, FRA10AC1,
FRAS1, FRAT1, FRAT2, FREM1, FREM2, FRG1, FRG1-DT, FRG1BP, FRG1CP, FRG1HP, FRK, FRMD1, FRMD3, FRMD4A, FRMD4B, FRMD5, FRMD6, FRMPD2, FRRS1, FRRS1L, FRS2, FRS3, FRY, FRYL, FSAF1,
FSBP, FSD2, FSTL3, FSTL5, FTCDNL1, FTH1, FTO, FTSJ1, FTSJ3, FTX, FUBP1, FUBP3, FUCA1, FUCA2, FUNDC1, FURIN, FUS, FUT1, FUT2, FUT3, FUT8, FUZ, FXN, FXR1, FXR2,
FXYD2, FXYD5, FXYD6, FXYD6-AS1, FYB2, FYN, FYRD1, FYTTD1, FZD1, FZD2, FZD5, FZD6, FZR1, G2E3, G3BP1, G3BP1P1, G3BP2, G6PC3, GAB1, GABARAP, GABARAPL1, GABARAPL2, GABBR1, GABPA, GABPB1,
GABPB2, GABRA1, GABRB3, GABRE, GABRG3, GAD1, GADD45A, GADD45B, GADD45G, GAL3ST1, GALC, GALE, GALK1, GALK2, GALM, GALNS, GALNT10, GALNT12, GALNT13, GALNT14, GALNT18, GALNT2, GALNT3, GALNT4, GALNT5,
GALNT6, GALNT7, GALNT7-DT, GALNT9, GALT, GAN, GANAB, GANC, GAPDHP16, GAPDHP22, GAPLINC, GAPVD1, GAR1, GAR1-DT, GARIN2, GARIN5A, GARNL3, GARRE1, GARS1, GART, GAS1, GAS1RR, GAS2, GAS5, GAS6,
GAS7, GASK1B, GASK1B-AS1, GATA3, GATA3-AS1, GATA6, GATA6-AS1, GATAD1, GATAD2A, GATAD2B, GATB, GATC, GATM, GBA1, GBA1LP, GBA2, GBE1, GBF1, GBP1, GBP2, GBP5, GBX1, GBX2, GCA, GCAT,
GCAWKR, GCC1, GCC2, GCC2-AS1, GCDH, GCFC2, GCH1, GCHFR, GCK, GCLM, GCN1, GCNT1, GCNT2, GCNT2P1, GCNT3, GCOM1, GCSH, GDAP1, GDAP2, GDE1, GDF15, GDF3, GDF5, GDF9, GDI1,
GDPD1, GDPD4, GEM, GEMIN4, GEMIN5, GEMIN6, GEMIN7, GEMIN8, GEN1, GET3, GET4, GFAP, GFI1B, GFM1, GFM2, GFPT2, GFUS, GGA1, GGA2, GGA3, GGCT, GGCTP1, GGCX, GGH, GGN,
GGPS1, GGT1, GGT7, GGTLC1, GGTLC4P, GHDC, GHET1, GHITM, GHR, GHRHR, GID4, GID8, GIGYF1, GIGYF2, GIHCG, GIN1, GINM1, GINS1, GINS2, GINS4, GIPC1, GIPC2, GIPR, GIRGL, GIT1,
GIT2, GJB2, GJB7, GJC3, GK, GK5, GKAP1, GLA, GLB1L, GLCCI1, GLCE, GLDC, GLDN, GLG1, GLI1, GLI3, GLI4, GLIPR1L1, GLIPR1L2, GLIS2, GLIS2-AS1, GLIS3, GLMN, GLMP, GLO1,
GLOD4, GLOD5, GLP2R, GLRA3, GLRX, GLRX2, GLRX3P1, GLRX5, GLS, GLS2, GLT8D2, GLTC1, GLTPD2, GLUD1, GLUD1P3, GLUL, GLYATL1-AS1, GLYATL3, GLYR1, GM2A, GMCL1, GMCL1P2, GMDS, GMFB, GMNN,
GMPPA, GMPR, GMPR2, GMPS, GNA12, GNA13, GNA15, GNAI2, GNAI3, GNAL, GNAO1, GNAO1-DT, GNAQ, GNAS, GNB1, GNB1-DT, GNB1L, GNB2, GNB3, GNB5, GNE, GNG12, GNG12-AS1, GNG2, GNG4,
GNG5, GNG7, GNL1, GNL2, GNL3, GNLY, GNMT, GNPAT, GNPDA1, GNPNAT1, GNPTAB, GNS, GOLGA1, GOLGA3, GOLGA5, GOLGA7, GOLGA7B, GOLGA8B, GOLGB1, GOLM1, GOLM2, GOLPH3, GOLPH3L, GOLT1A, GOLT1B,
GON4L, GON7, GOPC, GORAB, GORAB-AS1, GORASP1, GORASP2, GOSR1, GOSR2, GOT1, GOT1-DT, GOT2, GPA33, GPAA1, GPAM, GPANK1, GPAT3, GPAT4, GPATCH11, GPATCH2, GPATCH2L, GPATCH4, GPBP1, GPBP1L1, GPC1,
GPC2, GPC5, GPC5-AS1, GPCPD1, GPD1L, GPD2, GPER1, GPHA2, GPHN, GPHRA, GPHRB, GPI, GPKOW, GPLD1, GPN1, GPN3, GPNMB, GPR108, GPR132, GPR137, GPR137C, GPR141, GPR146, GPR148, GPR149,
GPR152, GPR155, GPR156, GPR157, GPR160, GPR161, GPR162, GPR17, GPR173, GPR180, GPR183, GPR19, GPR3, GPR35, GPR37, GPR39, GPR45, GPR63, GPR87, GPRACR, GPRASP3, GPRC5A, GPRC5B, GPRC5C, GPRC5D-AS1,
GPRIN2, GPS2, GPSM1, GPSM2, GPSM3, GPT2, GPX1, GPX2, GPX3, GPX4, GPX5, GPX8, GRAMD1A, GRAMD1B, GRAMD1C, GRAMD2B, GRAMD4, GRB10, GRB14, GRB2, GRB7, GREB1, GRHL2, GRHL2-DT, GRHL3,
GRHPR, GRIA1, GRIA2, GRIA4, GRID1-AS2, GRIK1-AS3, GRIK5, GRIN1, GRIN2A, GRIN3A, GRIP1, GRK4, GRK5-AS1, GRK6, GRM4, GRM8, GRN, GRP, GRPEL1, GRPEL2, GRPR, GRSF1, GRWD1, GS1-24F4.2, GSAP,
GSC, GSDMA, GSDMC, GSDMD, GSDME, GSE1, GSG1, GSK3A, GSK3B, GSK3B-DT, GSN, GSPT1, GSPT2, GSR, GSS, GSTA3, GSTA4, GSTA5, GSTA9P, GSTCD, GSTM2, GSTO1, GSTO2, GSTP1, GSTZ1
